Organism: Homo sapiens
Source: Probes & Drugs

Targets (5):
- DRD2 (dopamine receptor D2): cellular pActivity 8.54
- DRD4 (dopamine receptor D4): cellular pActivity 8.98
- DRD1 (dopamine receptor D1): cellular pActivity 6.11
- HTR2A (5-hydroxytryptamine receptor 2A): cellular pActivity 7.02
- DRD3 (dopamine receptor D3): cellular pActivity 7.75

Compound: PD133380
